Organism: Drosophila melanogaster
Source: Alliance of Genome Resources disease annotations
Evidence codes: IEA electronic annotation

Associated genes (1):
- Dr (Drop): implicated via orthology, IEA based on MSX2 (Hsa)

Disease: craniosynostosis 2
A craniosynostosis characterized by a highly variable craniosynostosis with frontal bossing, turribrachycephaly and cloverleaf skull anomaly that has material basis in heterozygous mutation in the MSX2 gene on chromosome 5q35.
Identifier: DOID:0061009
Synonyms: craniosynostosis, Boston-type; craniosynostosis, type 2; craniosynostosis, Warman-type; CRS2; CSB; Warman-Mulliken-Hayward syndrome
Parent terms: is a autosomal dominant disease; is a visual epilepsy; is a syndrome; is a craniosynostosis
